Organism: Homo sapiens
Source: Gene Ontology annotations
Aspect: molecular function
Evidence codes: IBA biological aspect of ancestor; IDA direct assay; IEA electronic annotation; ISS sequence or structural similarity; TAS traceable author statement

Genes annotated directly (5):
- SLC19A2 (solute carrier family 19 member 2): enables, TAS PMID:10542220; IDA PMID:21836059; TAS; ISS; 2 more
- SLC19A3 (solute carrier family 19 member 3): enables, TAS; IEA; ISS; IBA
- SLC22A1 (solute carrier family 22 member 1): enables, IEA
- SLC22A2 (solute carrier family 22 member 2): enables, IDA PMID:24961373
- SLC47A1 (solute carrier family 47 member 1): enables, IDA PMID:24961373

Further genes annotated to more specific terms (2):
SLC25A19, SLC44A4

GO term: thiamine transmembrane transporter activity
Enables the transfer of thiamine from one side of a membrane to the other. Thiamine is vitamin B1, a water soluble vitamin present in fresh vegetables and meats, especially liver.
Identifier: GO:0015234
Synonyms: thiamin permease activity; thiamin transmembrane transporter activity; thiamine permease activity; vitamin B1 transporter activity
Parent terms: is a vitamin transmembrane transporter activity; is a azole transmembrane transporter activity; is a sulfur compound transmembrane transporter activity
Child terms with annotated genes: thiamine pyrophosphate transmembrane transporter activity (2)
